Set: PMC11216188-peerj-12-17616-s013.pdf-158-MSC-AS1_MSC
Species: Homo sapiens
Database: Harmonizome dataset Rummagene Transcription Factor Associations 2026
Study: PMC11216188
Set type: transcription factor
Association: gene-transcription factor associations from automated text-mining of biomedical literature
Measurement: association by text-mining

Genes (35):
LRRCC1 ZC2HC1A FABP4 UBE2W MRPS28 ZFHX4 CRISPLD1 MSC LY96 IMPA1 PEX2 C8orf89 E2F5 STMN2 ZFAND1 CHMP4C PAG1 TRPA1 SBSPON GDAP1 TMEM70 RDH10 STAU2 SNX16 PKIA
ZBTB10 ZNF704 TPD52 ELOC HEY1 JPH1 IL7 TERF1 FABP5 RPL7
